# MP_HYDROMETRA

Organism: Mus musculus
Source: MSigDB 2026.2.Mm, Mammalian Phenotype Ontology

an accumulation in the uterine lumen of normal secretions that ordinarily drain from the body but are retained when the cervix or vagina is significantly or completely closed

Members (93):
Chst2, Garin1a, Mvk, Angptl3, Apom, Card11, Antkmt, Calb1, Lpin2, Dipk2b, Cxcl12, Prss21, Rgl1, Kcnn4, Sparcl1, Otol1, Gp1bb, Kif13a, Dnm2, Nphp1, Panx2, Ptp4a3, Evc2, Slc2a5, Kcnh8,
Gpx4, Disp3, Pde11a, Prss47, Il6ra, Prss57, Prss35, Impact, Ccl28, Nacc1, Cdkn1c, Slc51b, B2m, Tmem160, Med1, Ace2, Col17a1, Zbed3, Rab32, Clca1, Mfng, Lypd6, Flt3, Plcb4, Fam185a,
Rras2, Kbtbd11, Ptpn14, Dnah6, Mipep, Setd3, Rab39b, Zfp804a, Ngdn, Islr, Kif6, Btbd7, Trappc2, Lmod3, Chuk, Clasp1, Gjb4, Efna5, Naa38, Aimp1, Clec4a4, Slit2, Sybu, Rp9, Lingo2,
Dact1, Gpatch3, Krtap8-1, Robo2, Camk1d, Zc2hc1c, 2210408I21Rik, Naa10, Ror1, H1f0, Cnot3, Chmp2b, Krt72, Nfam1, Nsmce1, Cst6, Fsd2, Fcrla

Exact source: MP:0009709
